ZNF281 (zinc finger protein 281)
Homo sapiens, ChEA3 tissue library, upper GI

Content: genes co-expressed with the factor in samples of this tissue

Co-expressed genes (300):
ZNF391, RP11-809N8.5, LY6G6D, SNX18P8, RP11-520B13.8, AL358852.1, MTCO2P11, BRIP1, C17orf107, SAP25, RPS4XP21, TTLL7, RP11-42D20.1, PLSCR5, CBX3P3, RWDD3, RP11-307O1.1, RP11-475C16.1, RP11-20O24.4, KIF20A, ITGAE, GPC3, RHOJ, CCNB2, ELP5,
RP11-709A23.2, SPRED3, TRHDE, RP11-299L17.1, DSCR8, DPEP1, NUFIP1, RP11-778D9.4, HNRNPH3, HSPA12B, RP11-687F6.4, DECR1, RRAS, RPL7P60, KMT2A, AIP, LDB2, NPW, DNM1P46, RP11-203I2.2, SHLD3, PARPBP, NKAPL, RPL10P5, CACNA1G,
EXT1, RPS27P29, GLI3, CATSPERT, MCEE, RP11-374M1.10, RP11-343B5.1, RP11-751K21.1, PI4KAP2, GRM7, POLR3D, AC020983.5, SPACA7, MAGEB16, RPS24P7, NEDD8, LRP2BP, CICP9, CHLSN, FAM90A3, FAM90A9, FAM90A18, FAM90A19, FAM90A16, RPL7,
ATP8A2P3, FAM90A14, SPACDR, VN1R12P, FAM90A5, PIMREG, ZNF620, RPL37P6, INSM2, CUBNP2, STRADBP1, AP000949.1, FAM90A15, RPL15, RP11-613C6.4, RPL5P17, RP11-296O14.2, CTSLP8, HNRNPA1P2, RPL37A, ROR2, AGXT, PTTG3P, GLIPR1L1, TSHB,
RP11-467I20.3, RP3-486D24.1, RPS23, ZNF630, CTH, COPS4, ADAMTS12, PSME2, CCDC12, NUDCD2, RPS27, CDH11, RP11-618I10.1, MRFAP1L1, NDUFS8, RPL23AP35, RPL31, RPLP1, SP6, AC079834.1, TMEM270, CBY2, SMIM7, AC013429.5, PRKAR2B,
NUBPL, CEP57, AUTS2, RP11-216N21.2, LGALS1, ZNF423, ITGB1BP1, EIF3F, LRRC20, RP5-966M1.6, ZMYND12, MET, ING3, HOXC6, EEF1AKMT2, CTB-85P21.1, RPL7AP11, MBIP, GPRASP1, RP11-56H16.1, ELOCP3, AC090960.1, LOXL2, SYDE1, PDZD9,
RPL30, RAB6C, FBXL7, MTERF2, SHISA3, RP11-347H15.5, RPS28, BEX3, RPS3AP25, ST6GALNAC5, TTBK1, ANKRD13D, CABP4, RP3-406A7.3, MTF2, SRSF3, RBM18, GTF3C6, IMMP1LP1, USP26, NR2F1, RP11-153I24.5, INS-IGF2, TOMM20L, LHCGR,
ARL6IP1, RP11-452N17.1, WAC, RPL22L1, CERCAM, MGARP, SEC61B, MUSK, PITHD1, CRISPLD1, SPDYE3, TSHZ2, TMEM216, ARNT, FAAP20, BRD4, SLC7A10, RPL10P15, RP11-43P5.1, AFG1L, RP11-356M20.2, TOMM6, RNF25, RSRC2, NCAPG2,
COPZ2, IFT56, SNRNP27, COMMD6, GOLGA1, ZNF180, COL9A1, CUTC, ATXN2, CXADRP3, ZNF879, AMDHD1, MAGED2, RAD51AP2, IRF5P1, CENPF, PCDH18, SEC11A, LCA5, RYKP1, RP11-36C20.1, KANSL2, U40455.1, PDE8B, GTF2IP7,
CDH7, RPS4XP4, AC005189.6, DTYMK, POLR2F, GPR137B, EMP3, RBMS1, CALHM2, RPL7AP8, AC104306.1, AC018738.2, IFI27L2, CD180, TRA2B, CEP135, RAB8B, TSG101, KIRREL3, ZNF721, LURAP1L, RPL5P34, FIGNL1, ZNF689, RPS15AP11,
CDH10, DLK1, RPS12P21, NAP1L1, LUC7L, ADGRL1, EEF1A1P30, MORF4, TRPC3, KLHL29, RP13-585F24.1, NDUFB10, HTR2A, MDK, RPL21P123, PCDHB10, FAM221B, CWC27, FAM218A, SS18L2, GPR3, BARX1, NCKAP5, RHOQP1, MTND2P12,
BCORL1, URI1, UBE2V2, TNNI1, RPL7P19, GZF1, CH17-125A10.1, NR2F2, CNTLN, TM4SF18, TRIM59, ADGRB3, AP2S1, DCAF7, SNRNP25, LCAT, POLRMT, EAPP, RPL24, RP11-383G10.3, PNN, CETN2, PARP2, NMT2, MTF1
